Organism: Mus musculus
Source: miEAA, MNDR mature

microRNAs (5):
- mmu-miR-17-5p
- mmu-miR-18a-5p
- mmu-miR-19a-3p
- mmu-miR-20a-5p
- mmu-miR-21a-5p

microRNA set: B-cell lymphoma
